Organism: Homo sapiens
Source: MSigDB 2026.2.Hs, KEGG MEDICUS pathways

Members (6):
GNPTAB GNPTG IGF2R LYSET M6PR NAGPA

Gene list: KEGG_MEDICUS_REFERENCE_M6P_MODIFICATION_OF_LYSOSOMAL_ENZYME_LE_AND_BINDING_TO_M6P_SPECIFIC_RECEPTORS
Pathway Definition from KEGG: LE-mannose -- GNPT+LYSET -> LE-M6P-GlcNac -- NAGPA -> LE-M6P == MPR. M6P modification of lysosomal enzyme (LE) and binding to M6P-specific receptors. Pathway ID: N02014. Pathway type: Reference. Pathway class: nt06550 Lysosome biogenesis.
Exact source: N02014
